# UUG codon-amino acid adaptor activity

Organism: Drosophila melanogaster
Source: Gene Ontology annotations
Aspect: molecular function
Evidence codes: ISM sequence model

A triplet codon-amino acid adaptor activity that recognizes a UUG codon.

Genes annotated directly (4):
- tRNA:Leu-CAA-1-1 (transfer RNA:Leucine-CAA 1-1): enables, ISM PMID:26673694
- tRNA:Leu-CAA-2-1 (transfer RNA:Leucine-CAA 2-1): enables, ISM PMID:26673694
- tRNA:Leu-CAA-2-2 (transfer RNA:Leucine-CAA 2-2): enables, ISM PMID:26673694
- tRNA:Leu-CAA-2-3 (transfer RNA:Leucine-CAA 2-3): enables, ISM PMID:26673694

Identifier: GO:0033404
Synonyms: TTG codon-amino acid adaptor activity
Parent terms: is a triplet codon-amino acid adaptor activity
